Human papillomavirus type 153 E2 protein (gene: E2)
Homo sapiens, Enrichr library Virus-Host PPI P-HIPSTer 2020

Set type: human proteins that interact, or are predicted to interact, with a virus or viral protein
Resource: http://phipster.org/

Genes (35):
- SRC (SRC proto-oncogene, non-receptor tyrosine kinase)
- STAT3 (signal transducer and activator of transcription 3)
- ARHGEF4 (Rho guanine nucleotide exchange factor 4)
- CSNK2A1 (casein kinase 2 alpha 1)
- YWHAZ (tyrosine 3-monooxygenase/tryptophan 5-monooxygenase activation protein zeta)
- STAT1 (signal transducer and activator of transcription 1)
- ESR1 (estrogen receptor 1)
- BRDT (bromodomain testis associated)
- CTNNB1 (catenin beta 1)
- VCP (valosin containing protein)
- SUMO2 (small ubiquitin like modifier 2)
- LRRK2 (leucine rich repeat kinase 2)
- GRB2 (growth factor receptor bound protein 2)
- HSP90AB1 (heat shock protein 90 alpha family class B member 1)
- BRCA1 (BRCA1 DNA repair associated)
- YWHAE (tyrosine 3-monooxygenase/tryptophan 5-monooxygenase activation protein epsilon)
- TRIB3 (tribbles pseudokinase 3)
- APP (amyloid beta precursor protein)
- HSPA4 (heat shock protein family A (Hsp70) member 4)
- VARS1 (valyl-tRNA synthetase 1)
- NPM1 (nucleophosmin 1)
- CDK2 (cyclin dependent kinase 2)
- BRD4 (bromodomain containing 4)
- EGFR (epidermal growth factor receptor)
- HSP90AA1 (heat shock protein 90 alpha family class A member 1)
- FN1 (fibronectin 1)
- BAG3 (BAG cochaperone 3)
- ATM (ATM serine/threonine kinase)
- SFN (stratifin)
- YWHAH (tyrosine 3-monooxygenase/tryptophan 5-monooxygenase activation protein eta)
- YWHAB (tyrosine 3-monooxygenase/tryptophan 5-monooxygenase activation protein beta)
- GSK3B (glycogen synthase kinase 3 beta)
- CD8A (CD8 subunit alpha)
- YWHAG (tyrosine 3-monooxygenase/tryptophan 5-monooxygenase activation protein gamma)
- YWHAQ (tyrosine 3-monooxygenase/tryptophan 5-monooxygenase activation protein theta)
